GO term: cellular response to magnesium ion
Species: Mus musculus
Database: Gene Ontology annotations
Description: Any process that results in a change in state or activity of a cell (in terms of movement, secretion, enzyme production, gene expression, etc.) as a result of a magnesium ion stimulus.
Identifier: GO:0071286
Parent terms: is a response to magnesium ion; is a cellular response to metal ion
Aspect: biological process
Evidence codes: IDA direct assay; IEA electronic annotation; IMP mutant phenotype; ISO sequence orthology; ISS sequence or structural similarity

Genes annotated directly (8):
- Kcnj1 (potassium inwardly-rectifying channel, subfamily J, member 1): involved in, ISO
- Slfn14 (schlafen 14): involved in, ISS
- Smpd3 (sphingomyelin phosphodiesterase 3, neutral): acts upstream of or within, IDA PMID:23973266
- Fbp1 (fructose bisphosphatase 1): involved in, ISS; IEA; ISO
- Slc41a1 (solute carrier family 41, member 1): involved in, IDA PMID:15713785; IEA; ISO
- Ank3 (ankyrin 3, epithelial): involved in, IMP PMID:23903368
- Kcna1 (potassium voltage-gated channel, shaker-related subfamily, member 1): involved in, IMP PMID:23903368
- Ryr3 (ryanodine receptor 3): involved in, ISS
